Organism: Homo sapiens
Source: Human Phenotype Ontology gene annotations

Genes with this phenotype in their diseases (2):
- LRP4 (LDL receptor related protein 4): Sclerosteosis (ORPHA:3152, very frequent)
- SOST (sclerostin): Sclerosteosis (ORPHA:3152, very frequent)

Phenotype: Curved distal phalanges of the hand
Identifier: HP:0009838
Synonyms: Curved outermost finger bone of the hand
Parent terms: is a Curved phalanges of the hand; is a Abnormal distal phalanx morphology of finger
